# 1-alkylglycerophosphocholine O-acetyltransferase activity

Organism: Canis lupus familiaris
Source: Gene Ontology annotations
Aspect: molecular function
Evidence codes: IEA electronic annotation

Catalysis of the reaction: 1-alkyl-sn-glycero-3-phosphocholine + acetyl-CoA = 1-alkyl-2-acetyl-sn-glycero-3-phosphocholine + CoA.

Genes annotated directly (1):
- LPCAT2 (lysophosphatidylcholine acyltransferase 2): enables, IEA

Identifier: GO:0047192
Parent terms: is a O-acetyltransferase activity
